Rho guanine nucleotide exchange factors (RHOGEF)
Drosophila melanogaster, FlyBase gene groups

Identifier: FBgg0000336
Parent terms: subgroup of Ras superfamily guanine nucleotide exchange factors (RAS-SF-GEF)

Members (27):
Cdep, CG15611, CG30440, CG42674, CG43102, CG43658, CG46491, cyst, Exn, GEFmeso, mbc, pbl, PsGEF, Pura, RhoGAP1A, RhoGEF2, RhoGEF3, RhoGEF4, RhoGEF64C, RtGEF, sif, Sos, spg, trio, Vav,
Zir, Ziz
